Organism: Canis lupus familiaris
Source: Gene Ontology annotations
Aspect: biological process
Evidence codes: IEA electronic annotation

Genes annotated directly (1):
- WASF1 (WASP family member 1): involved in, IEA

GO term: positive regulation of neurotrophin TRK receptor signaling pathway
Any process that activates or increases the frequency, rate or extent of the neurotrophin TRK receptor signaling pathway.
Identifier: GO:0051388
Synonyms: positive regulation of nerve growth factor receptor signalling pathway; positive regulation of NGF receptor signaling pathway; positive regulation of NGF receptor signalling pathway; up regulation of nerve growth factor receptor signaling pathway; up-regulation of nerve growth factor receptor signaling pathway; upregulation of nerve growth factor receptor signaling pathway
Parent terms: is a positive regulation of signal transduction; is a regulation of neurotrophin TRK receptor signaling pathway
Regulates: positively regulates neurotrophin TRK receptor signaling pathway
